Organism: Homo sapiens
Source: Enrichr library Rare Diseases GeneRIF Gene Lists
Set type: genes associated with a disease
Resource: https://www.ncbi.nlm.nih.gov/gene/about-generif

Genes (12):
AR, CCL2, CDKN1B, CEACAM8, CXCL12, ERBB2, FASN, MIR142, MIR34B, PTEN, SPRY4, TRIM44

Set: Nonseminomatous germ cell tumor
